GO term: acetylcholine transmembrane transporter activity
Species: Gallus gallus
Database: Gene Ontology annotations
Description: Enables the transfer of acetylcholine from one side of a membrane to the other. Acetylcholine is an acetic acid ester of the organic base choline and functions as a neurotransmitter, released at the synapses of parasympathetic nerves and at neuromuscular junctions.
Identifier: GO:0005277
Parent terms: is a neurotransmitter transmembrane transporter activity; is a acetate ester transmembrane transporter activity
Child terms with annotated genes: acetylcholine:proton antiporter activity (1)
Aspect: molecular function
Evidence codes: IEA electronic annotation

Genes annotated directly (1):
- SLC22A4 (solute carrier family 22 member 4): enables, IEA

Further genes annotated to more specific terms (1):
- SLC18A3 (solute carrier family 18 member A3)
